# GATA2 (GATA binding protein 2)

Organism: Homo sapiens
Source: TFLink, small-scale evidence

Targets (46):
- RAVER1 (ribonucleoprotein, PTB binding 1): chromatin immunoprecipitation assay, inferred by curator [GTRD, HTRI, ORegAnno, ReMap]; PMID 29126285, 26578589, 22951020, 19941826, 27924024, 22900683
- AR (androgen receptor): chromatin immunoprecipitation assay, inferred by curator [GTRD, ORegAnno, PAZAR, ReMap, TRRUST]; PMID 29126285, 24423874, 26578589, 18971253, 27924024, 29087512
- TEF (TEF transcription factor, PAR bZIP family member): chromatin immunoprecipitation assay, inferred by curator [GTRD, HTRI, ORegAnno, ReMap]; PMID 29126285, 26578589, 22951020, 19941826, 27924024, 22900683
- SPI1 (Spi-1 proto-oncogene): chromatin immunoprecipitation assay, inferred by curator [GTRD, HTRI, ReMap, TRRUST]; PMID 29126285, 19941826, 27924024, 19620289, 29087512, 22900683
- RNASE2 (ribonuclease A family member 2): chromatin immunoprecipitation assay, electrophoretic mobility shift assay, inferred by curator [GTRD, HTRI]; PMID 19941826, 27924024, 19279013, 22900683
- PIGS (phosphatidylinositol glycan anchor biosynthesis class S): chromatin immunoprecipitation assay, inferred by curator [GTRD, HTRI, ORegAnno, ReMap]; PMID 29126285, 26578589, 22951020, 19941826, 27924024, 22900683
- ARRDC4 (arrestin domain containing 4): chromatin immunoprecipitation assay, inferred by curator [GTRD, HTRI, ORegAnno, ReMap]; PMID 29126285, 26578589, 22951020, 19941826, 27924024, 22900683
- GATA1 (GATA binding protein 1): chromatin immunoprecipitation assay, inferred by curator [GTRD, HTRI, ReMap, TRRUST]; PMID 29126285, 19279013, 23071749, 19941826, 27924024, 29087512 and 1 more
- MS4A2 (membrane spanning 4-domains A2): chromatin immunoprecipitation assay, inferred by curator [HTRI, ReMap, TRRUST]; PMID 24639354, 29126285, 19941826, 29087512, 22900683
- TFR2 (transferrin receptor 2): chromatin immunoprecipitation assay, inferred by curator [GTRD, HTRI, ORegAnno]; PMID 26578589, 22951020, 19941826, 27924024, 22900683
- GPR146 (G protein-coupled receptor 146): chromatin immunoprecipitation assay, inferred by curator [GTRD, HTRI, ORegAnno, ReMap]; PMID 29126285, 26578589, 22951020, 19941826, 27924024, 22900683
- NANOS3 (nanos C2HC-type zinc finger 3): chromatin immunoprecipitation assay, inferred by curator [GTRD, TRRUST]; PMID 29087512, 27924024, 10713142
- CYBB (cytochrome b-245 beta chain): electrophoretic mobility shift assay, inferred by curator [HTRI, TRRUST]; PMID 29087512, 10734088, 22900683
- WT1 (WT1 transcription factor): chromatin immunoprecipitation assay, electrophoretic mobility shift assay, inferred by curator [FANTOM4_via_DoRothEA, GTRD, HTRI, ORegAnno, PAZAR, ReMap, TRRUST]; PMID 29126285, 9361007, 26578589, 20211142, 19941826, 18971253 and 4 more
- ERVW-1 (endogenous retrovirus group W member 1, envelope): chromatin immunoprecipitation assay, inferred by curator [GTRD, TRRUST]; PMID 15888734, 29087512, 27924024
- TSHB (thyroid stimulating hormone subunit beta): chromatin immunoprecipitation assay, inferred by curator [GTRD, TRRUST]; PMID 27924024, 29087512, 17244762
- CREBL2 (cAMP responsive element binding protein like 2): chromatin immunoprecipitation assay, inferred by curator [GTRD, HTRI, ORegAnno, ReMap]; PMID 29126285, 26578589, 22951020, 19941826, 27924024, 22900683
- TNFRSF19 (TNF receptor superfamily member 19): chromatin immunoprecipitation assay, inferred by curator [GTRD, HTRI, ORegAnno, ReMap]; PMID 29126285, 26578589, 22951020, 19941826, 27924024, 22900683
- PRG2 (proteoglycan 2, pro eosinophil major basic protein): chromatin immunoprecipitation assay, inferred by curator [GTRD, HTRI, ReMap, TRRUST]; PMID 29126285, 19941826, 10438731, 27924024, 29087512, 22900683 and 1 more
- PECAM1 (platelet and endothelial cell adhesion molecule 1): chromatin immunoprecipitation assay, electrophoretic mobility shift assay, inferred by curator [GTRD, HTRI, TRRUST]; PMID 19941826, 27924024, 9028949, 29087512, 22900683
- FCER1A (Fc epsilon receptor Ia): chromatin immunoprecipitation assay, inferred by curator [GTRD, ORegAnno, PAZAR, ReMap, TRRUST]; PMID 24639354, 29126285, 26578589, 18971253, 27924024, 29087512
- ZG16B (zymogen granule protein 16B): chromatin immunoprecipitation assay, inferred by curator [GTRD, ORegAnno, ReMap]; PMID 22951020, 29126285, 27924024, 26578589
- PLPPR3 (phospholipid phosphatase related 3): chromatin immunoprecipitation assay, inferred by curator [GTRD, ReMap, TRRUST]; PMID 29126285, 10438731, 27924024, 29087512, 9558404
- IL33R (interleukin 33 receptor): chromatin immunoprecipitation assay, inferred by curator [GTRD, HTRI, ORegAnno, PAZAR, ReMap, TRRUST]; PMID 22865859, 29126285, 26578589, 19941826, 18971253, 27924024 and 2 more
- P2RX6 (purinergic receptor P2X 6): chromatin immunoprecipitation assay, inferred by curator [GTRD, ORegAnno, ReMap]; PMID 22951020, 29126285, 27924024, 26578589
- MAPKAPK3 (MAPK activated protein kinase 3): chromatin immunoprecipitation assay, inferred by curator [GTRD, HTRI, ORegAnno, ReMap]; PMID 29126285, 26578589, 22951020, 19941826, 27924024, 22900683
- DPYSL2 (dihydropyrimidinase like 2): chromatin immunoprecipitation assay, inferred by curator [GTRD, HTRI, ORegAnno, PAZAR, ReMap, TRRUST]; PMID 29126285, 26578589, 15207709, 19941826, 18971253, 27924024 and 2 more
- ANGPT2 (angiopoietin 2): chromatin immunoprecipitation assay, inferred by curator [GTRD, HTRI, ORegAnno, PAZAR, ReMap, TRRUST]; PMID 29126285, 22792348, 26578589, 19941826, 18971253, 27924024 and 2 more
- ADH1A (alcohol dehydrogenase 1A (class I), alpha polypeptide): chromatin immunoprecipitation assay, electrophoretic mobility shift assay, inferred by curator [HTRI, ReMap, TRRUST]; PMID 16153155, 29087512, 29126285, 22900683
- STAR (steroidogenic acute regulatory protein): chromatin immunoprecipitation assay, inferred by curator [GTRD, HTRI, ORegAnno]; PMID 26578589, 22951020, 19941826, 27924024, 22900683
- FDPS (farnesyl diphosphate synthase): chromatin immunoprecipitation assay, inferred by curator [GTRD, HTRI, ORegAnno, ReMap]; PMID 29126285, 26578589, 22951020, 19941826, 27924024, 22900683
- NOS3 (nitric oxide synthase 3): chromatin immunoprecipitation assay, inferred by curator [GTRD, HTRI, ORegAnno, PAZAR, ReMap, TRRUST]; PMID 29126285, 26578589, 10713142, 19941826, 18971253, 27924024 and 2 more
- PRR19 (proline rich 19): chromatin immunoprecipitation assay, inferred by curator [GTRD, HTRI, ORegAnno, ReMap]; PMID 29126285, 26578589, 22951020, 19941826, 27924024, 22900683
- PLSCR2 (phospholipid scramblase 2): chromatin immunoprecipitation assay, inferred by curator [GTRD, HTRI, ORegAnno, ReMap]; PMID 29126285, 26578589, 22951020, 19941826, 27924024, 22900683
- ICAM4 (intercellular adhesion molecule 4 (Landsteiner-Wiener blood group)): chromatin immunoprecipitation assay, inferred by curator [GTRD, HTRI, ORegAnno, ReMap]; PMID 29126285, 26578589, 22951020, 19941826, 27924024, 22900683
- TP53I3 (tumor protein p53 inducible protein 3): chromatin immunoprecipitation assay, inferred by curator [GTRD, HTRI, ORegAnno]; PMID 26578589, 22951020, 19941826, 27924024, 22900683
- EPX (eosinophil peroxidase): chromatin immunoprecipitation assay, inferred by curator [HTRI, ReMap, TRRUST]; PMID 29126285, 8677751, 19941826, 29087512, 22900683
- PXDN (peroxidasin): chromatin immunoprecipitation assay, inferred by curator [GTRD, ORegAnno, PAZAR, TRRUST]; PMID 26578589, 10438731, 18971253, 27924024, 29087512, 9558404
- F2RL3 (F2R like thrombin or trypsin receptor 3): chromatin immunoprecipitation assay, inferred by curator [GTRD, HTRI, ORegAnno, ReMap]; PMID 29126285, 26578589, 22951020, 19941826, 27924024, 22900683
- PPARG (peroxisome proliferator activated receptor gamma): chromatin immunoprecipitation assay, electrophoretic mobility shift assay, inferred by curator [GTRD, HTRI, ORegAnno, PAZAR, TRRUST]; PMID 19772889, 26578589, 19941826, 18971253, 27924024, 29087512 and 2 more
- PROS1 (protein S): chromatin immunoprecipitation assay, inferred by curator [GTRD, HTRI, ORegAnno, ReMap]; PMID 29126285, 26578589, 22951020, 19941826, 27924024, 22900683
- HEXIM1 (HEXIM P-TEFb complex subunit 1): chromatin immunoprecipitation assay, inferred by curator [GTRD, HTRI, ORegAnno, ReMap]; PMID 29126285, 26578589, 22951020, 19941826, 27924024, 22900683
- SPINK4 (serine peptidase inhibitor Kazal type 4): chromatin immunoprecipitation assay, inferred by curator [GTRD, HTRI, ORegAnno]; PMID 26578589, 22951020, 19941826, 27924024, 22900683
- EPO (erythropoietin): electrophoretic mobility shift assay, inferred by curator [HTRI, TRRUST]; PMID 8677751, 29087512, 22900683
- SIRT2 (sirtuin 2): chromatin immunoprecipitation assay, inferred by curator [GTRD, ORegAnno, ReMap]; PMID 22951020, 29126285, 27924024, 26578589
- C4orf46 (chromosome 4 open reading frame 46): chromatin immunoprecipitation assay, inferred by curator [GTRD, HTRI, ORegAnno, ReMap]; PMID 29126285, 26578589, 22951020, 19941826, 27924024, 22900683
